# positive regulation of corticotropin secretion (GO:0051461)

Organism: Mus musculus
Source: miEAA, GO Annotations indirect mature

microRNAs (8):
- mmu-miR-125b-5p
- mmu-miR-15a-5p
- mmu-miR-223-3p
- mmu-miR-34b-5p
- mmu-miR-362-5p
- mmu-miR-5101
- mmu-miR-669b-5p
- mmu-miR-758-3p
